Transcription factor: Eif2ak2 (eukaryotic translation initiation factor 2-alpha kinase 2)
Species: Mus musculus
Database: TFLink, small- and large-scale evidence

Targets (1):
Stat1
